Organism: Homo sapiens
Source: Rat Genome Database disease ontology annotations
Evidence codes: EXP inferred from experiment; IEP expression pattern; ISO sequence orthology

Genes annotated directly (9):
- ATP7A (ATPase copper transporting alpha): EXP from CTD PMID:25247420
- C3 (complement C3): ISO PMID:31196848
- G6PD (glucose-6-phosphate dehydrogenase): EXP from CTD PMID:5432368
- GPX1 (glutathione peroxidase 1): IEP PMID:5766310
- HMOX1 (heme oxygenase 1): EXP from CTD PMID:25247420
- HP (haptoglobin): EXP from CTD PMID:25247420
- IL33 (interleukin 33): IEP PMID:26107423
- SLC40A1 (solute carrier family 40 member 1): EXP from CTD PMID:25247420
- SOD1 (superoxide dismutase 1): EXP from CTD PMID:25247420

Further genes annotated to more specific terms (1):
- GATA1 (GATA binding protein 1)

Disease: Hemolysis
The destruction of ERYTHROCYTES by many different causal agents such as antibodies, bacteria, chemicals, temperature, and changes in tonicity.
Identifier: DOID:9003603
Synonyms: Extravascular Hemolyses; Extravascular Hemolysis; Intravascular Hemolyses; Intravascular Hemolysis
Parent terms: is a Pathologic Processes
Child terms with annotated genes: X-linked thrombocytopenia with beta-thalassemia (1)
